Organism: Saccharomyces cerevisiae S288C
Source: Alliance of Genome Resources disease annotations
Evidence codes: IEA electronic annotation

Associated genes (2):
- GEA1 (Arf family guanine nucleotide exchange factor GEA1): implicated via orthology, IEA based on GBF1 (Hsa)
- GEA2 (Arf family guanine nucleotide exchange factor GEA2): implicated via orthology, IEA based on GBF1 (Hsa)

Disease: Charcot-Marie-Tooth disease dominant intermediate A
A Charcot-Marie-Tooth disease intermediate type that has material basis in variation in the region 10q24.1-q25.1.
Identifier: DOID:0110202
Synonyms: autosomal dominant intermediate Charcot-Marie-Tooth disease type A; axonal Charcot-Marie-Tooth disease, type 2GG; Charcot-Marie-Tooth neuropathy, dominant intermediate A; Charcot-Marie-Tooth neuropathy, type 2GG; CMT2GG; CMTDIA
Parent terms: is a Charcot-Marie-Tooth disease intermediate type; is a autosomal dominant disease
